# decreased heterochromatin assembly at centromere outer repeat during vegetative growth

Organism: Schizosaccharomyces pombe
Source: PomBase single-locus phenotype annotations

A cellular process phenotype observed in the vegetative growth phase of the life cycle in which heterochromatin assembly is decreased in centromere outer repeat regions. Heterochromatin assembly is the assembly of chromatin into a compact and highly condensed form that is often, but not always, transcriptionally silent.

Genes whose perturbation gives this phenotype (3):
- mkt1 (post-transcriptional RNA stability regulator Mkt1): mkt1delta (deletion, Chromatin immunoprecipitation experiment) PMID:31822915
- ago1 (argonaute): ago1delta (deletion, Chromatin immunoprecipitation experiment) PMID:40063661
- cpn1 (caprin): cpn1-R6A (amino_acid_mutation, Not assayed or wild type, Chromatin immunoprecipitation experiment) PMID:40063661; cpn1delta (deletion, Chromatin immunoprecipitation experiment) PMID:40063661

Identifier: FYPO:0007224
Synonyms: decreased establishment of heterochromatin at centromere outer repeat; decreased heterochromatin assembly at centromere outer repeat at centromere otr during vegetative growth; decreased heterochromatin assembly at centromere outer repeat at centromeric outer repeat during vegetative growth; decreased heterochromatin formation at centromere outer repeat during vegetative growth; reduced heterochromatin assembly at centromere outer repeat during vegetative growth
Parent terms: is a abnormal heterochromatin assembly at centromere outer repeat during vegetative growth
